# DG(24:1n9/0:0/22:5n3)

Organism: Homo sapiens
Source: Harmonizome dataset HMDB Metabolites of Enzymes
Set type: metabolite
Association: protein-metabolite associations by manual literature curation
Measurement: association by literature curation

Genes (108):
- LIPE (lipase E, hormone sensitive type)
- RAF1 (Raf-1 proto-oncogene, serine/threonine kinase)
- AKAP13 (A-kinase anchoring protein 13)
- PRKCQ (protein kinase C theta)
- PITPNM1 (phosphatidylinositol transfer protein membrane associated 1)
- DGKB (diacylglycerol kinase beta)
- KSR1 (kinase suppressor of ras 1)
- CDS1 (CDP-diacylglycerol synthase 1)
- PLCD1 (phospholipase C delta 1)
- LIPG (lipase G, endothelial type)
- PNLIPRP2 (pancreatic lipase related protein 2 (gene/pseudogene))
- PLCG1 (phospholipase C gamma 1)
- CDC42BPA (CDC42 binding protein kinase alpha)
- LPL (lipoprotein lipase)
- PNLIP (pancreatic lipase)
- PLCD3 (phospholipase C delta 3)
- DGKD (diacylglycerol kinase delta)
- PLCB1 (phospholipase C beta 1)
- PLCG2 (phospholipase C gamma 2)
- PRKCD (protein kinase C delta)
- PLCE1 (phospholipase C epsilon 1)
- DGAT1 (diacylglycerol O-acyltransferase 1)
- PCYT1A (phosphate cytidylyltransferase 1A, choline)
- AGK (acylglycerol kinase)
- PLPP3 (phospholipid phosphatase 3)
- DGAT2 (diacylglycerol O-acyltransferase 2)
- DEF8 (differentially expressed in FDCP 8 homolog)
- AWAT2 (acyl-CoA wax alcohol acyltransferase 2)
- RASSF1 (Ras association domain family member 1)
- AWAT1 (acyl-CoA wax alcohol acyltransferase 1)
- GMIP (GEM interacting protein)
- CIT (citron rho-interacting serine/threonine kinase)
- DAGLA (diacylglycerol lipase alpha)
- DGKQ (diacylglycerol kinase theta)
- PLCB2 (phospholipase C beta 2)
- BRAF (B-Raf proto-oncogene, serine/threonine kinase)
- TRPC3 (transient receptor potential cation channel subfamily C member 3)
- PLCB4 (phospholipase C beta 4)
- CDS2 (CDP-diacylglycerol synthase 2)
- PNPLA2 (patatin like domain 2, triacylglycerol lipase)
- ARHGEF28 (Rho guanine nucleotide exchange factor 28)
- DGAT2L6 (diacylglycerol O-acyltransferase 2 like 6)
- DGKK (diacylglycerol kinase kappa)
- PNPLA4 (patatin like domain 4, phospholipase and triacylglycerol lipase)
- MOGAT1 (monoacylglycerol O-acyltransferase 1)
- STAC3 (SH3 and cysteine rich domain 3)
- ARHGEF2 (Rho/Rac guanine nucleotide exchange factor 2)
- PNLIPRP1 (pancreatic lipase related protein 1)
- PLCB3 (phospholipase C beta 3)
- TRPC6 (transient receptor potential cation channel subfamily C member 6)
- PLCH2 (phospholipase C eta 2)
- SGMS2 (sphingomyelin synthase 2)
- PLCZ1 (phospholipase C zeta 1)
- VAV3 (vav guanine nucleotide exchange factor 3)
- PRKCE (protein kinase C epsilon)
- ROCK1 (Rho associated coiled-coil containing protein kinase 1)
- RAPGEF2 (Rap guanine nucleotide exchange factor 2)
- DGKH (diacylglycerol kinase eta)
- CDC42BPB (CDC42 binding protein kinase beta)
- PGS1 (phosphatidylglycerophosphate synthase 1)
- PRKCA (protein kinase C alpha)
- GAL3ST1 (galactose-3-O-sulfotransferase 1)
- MYO9B (myosin IXB)
- PRKCI (protein kinase C iota)
- CDC42BPG (CDC42 binding protein kinase gamma)
- CHPT1 (choline phosphotransferase 1)
- PRKCB (protein kinase C beta)
- PLCD4 (phospholipase C delta 4)
- PNPLA3 (patatin like domain 3, 1-acylglycerol-3-phosphate O-acyltransferase)
- PLEKHM3 (pleckstrin homology domain containing M3)
- UNC13B (unc-13 homolog B)
- PRKCH (protein kinase C eta)
- SGMS1 (sphingomyelin synthase 1)
- PRKCG (protein kinase C gamma)
- PRKD1 (protein kinase D1)
- DGKE (diacylglycerol kinase epsilon)
- PLPP1 (phospholipid phosphatase 1)
- ARHGAP29 (Rho GTPase activating protein 29)
- PLEKHM1 (pleckstrin homology and RUN domain containing M1)
- PRKD2 (protein kinase D2)
- CDIPT (CDP-diacylglycerol--inositol 3-phosphatidyltransferase)
- TRPC7 (transient receptor potential cation channel subfamily C member 7)
- PLPP2 (phospholipid phosphatase 2)
- LIPC (lipase C, hepatic type)
- LIPF (lipase F, gastric type)
- CEL (carboxyl ester lipase)
- ROCK2 (Rho associated coiled-coil containing protein kinase 2)
- PNLIPRP3 (pancreatic lipase related protein 3)
- VAV2 (vav guanine nucleotide exchange factor 2)
- RASGRP4 (RAS guanyl releasing protein 4)
- PRKD3 (protein kinase D3)
- SLC27A1 (solute carrier family 27 member 1)
- DGKG (diacylglycerol kinase gamma)
- DGKI (diacylglycerol kinase iota)
- TNS2 (tensin 2)
- MOGAT3 (monoacylglycerol O-acyltransferase 3)
- MOGAT2 (monoacylglycerol O-acyltransferase 2)
- ARAF (A-Raf proto-oncogene, serine/threonine kinase)
- UNC13C (unc-13 homolog C)
- PRKCZ (protein kinase C zeta)
- PLCH1 (phospholipase C eta 1)
- ARHGAP45 (Rho GTPase activating protein 45)
- KSR2 (kinase suppressor of ras 2)
- DAGLB (diacylglycerol lipase beta)
- DGKA (diacylglycerol kinase alpha)
- UNC13A (unc-13 homolog A)
- RASGRP2 (RAS guanyl releasing protein 2)
- RASGRP1 (RAS guanyl releasing protein 1)

Link: http://www.hmdb.ca/metabolites/HMDB56280
